Phenotype: delayed endochondral bone ossification
Species: Mus musculus
Database: Mouse Genome Informatics, Mammalian Phenotype annotations of single-gene genotypes
Description: late onset of bone formation in bones that form from cartilage
Identifier: MP:0003419
Parent terms: is a delayed bone ossification; is a abnormal endochondral bone ossification

Genes whose perturbation gives this phenotype (56):
- Pds5a (PDS5 cohesin associated factor A): Pds5a<tm1.1Alos>/Pds5a<tm1.1Alos> PMID:24141881
- Pax8 (paired box 8): Pax8<tm1Pgr>/Pax8<tm1Pgr> PMID:17932107
- Inpp5e (inositol polyphosphate-5-phosphatase E): Inpp5e<tm1.2Ssch>/Inpp5e<tm1.2Ssch> PMID:19668215
- Ccn3 (cellular communication network factor 3): Ccn3<tm1Cabo>/Ccn3<+> PMID:18289368; Ccn3<tm1Cabo>/Ccn3<tm1Cabo> PMID:18289368
- Gdf5 (growth differentiation factor 5): Gdf5<bp-H>/Gdf5<bp-H> PMID:125666
- Amer1 (APC membrane recruitment 1): Amer1<tm1.2Nbar>/Y PMID:21571217
- Fgf18 (fibroblast growth factor 18): Fgf18<tm1Dor>/Fgf18<tm1Dor> PMID:11937493
- Tbx15 (T-box 15): Tbx15<tm1Akis>/Tbx15<tm1Akis> PMID:15652702
- Pkdcc (protein kinase domain containing, cytoplasmic): Pkdcc<tm1.2Azun>/Pkdcc<tm1.2Azun> PMID:23792766
- Tmem119 (transmembrane protein 119): Tmem119<tm1Tfur>/Tmem119<tm1Tfur> PMID:22416756
- Prkar1a (protein kinase, cAMP dependent regulatory, type I, alpha): Prkar1a<tm1.1Geno>/Prkar1a<+> PMID:27589370
- Col2a1 (collagen, type II, alpha 1): Col2a1<Lpk>/Col2a1<+> PMID:22028304; Col2a1<tm1Dshh>/Col2a1<tm1Dshh> PMID:24475193
- Trps1 (transcriptional repressor GATA binding 1): Trps1<tm1.1Shiv>/Trps1<tm1.1Shiv> PMID:12446778
- Lasp1 (LIM and SH3 protein 1): Lasp1<Tg(Col1a1-lacZ)1Ngma>/Lasp1<Tg(Col1a1-lacZ)1Ngma> PMID:19378260
- Tcof1 (treacle ribosome biogenesis factor 1): Tcof1<tm1Mjd>/Tcof1<+> PMID:15042714
- Foxc1 (forkhead box C1): Foxc1<ch>/Foxc1<ch>; Foxc1<ch>/Foxc1<ch> PMID:25808752
- Nfix (nuclear factor I/X): Nfix<tm1Aes>/Nfix<tm1Aes> PMID:17353270
- Fgfr3 (fibroblast growth factor receptor 3): Fgfr3<tm3.1Cxd>/Fgfr3<tm3.1Cxd> PMID:10587515
- Igf1 (insulin-like growth factor 1): Igf1<tm1Arge>/Igf1<tm1Arge> PMID:11133160
- Cbs (cystathionine beta-synthase): Cbs<tm1Unc>/Cbs<tm1Unc> PMID:15622513
- fh (fetal hematoma): fh/fh PMID:405279
- Ihh (Indian hedgehog): Ihh<tm1Amc>/Ihh<tm1Amc> PMID:10465785; Ihh<tm1.1Dcha>/Ihh<tm1.1Dcha> PMID:19252479; Ihh<tm1.1Dcha>/Ihh<+> PMID:19252479
- Hells (helicase, lymphoid specific): Hells<tm1Rarc>/Hells<tm1Rarc> PMID:15105378
- Csf1r (colony stimulating factor 1 receptor): Csf1r<tm1Ers>/Csf1r<tm1Ers> PMID:15312244
- Mecom (MDS1 and EVI1 complex locus): Mecom<tm1Aspe>/Mecom<tm1Aspe> PMID:24316420
- Tshr (thyroid stimulating hormone receptor): Tshr<hyt>/Tshr<hyt> PMID:17932107
- Runx2 (runt related transcription factor 2): Runx2<tm1Mjo>/Runx2<+> PMID:9182764; Runx2<tm1Mjo>/Runx2<tm1Mjo> PMID:9182764; Runx2<tm1Mjo>/Runx2<tm1Mjo> PMID:10072783; 2 more
- Intu (inturned planar cell polarity protein): Intu<dtm>/Intu<dtm> PMID:25774014
- Mirc1: Mirc1<tm1.2Tyj>/Mirc1<tm1.2Tyj> PMID:21892160
- Sp3 (trans-acting transcription factor 3): Sp3<tm1Sus>/Sp3<tm1Sus> PMID:11472836
- Slc26a2 (solute carrier family 26 (sulfate transporter), member 2): Slc26a2<tm1Aros>/Slc26a2<tm1Aros> PMID:15703192
- Nipbl (NIPBL cohesin loading factor): Nipbl<Gt(RRS564)Byg>/Nipbl<+> PMID:19763162
- Suco (SUN domain containing ossification factor): Suco<Gt(KST050)Byg>/Suco<Gt(KST050)Byg> PMID:20440000
- Pkd1 (polycystin 1, transient receptor potential channel interacting): Pkd1<tm2Jzh>/Pkd1<tm2Jzh> PMID:11689485
- Tnni2 (troponin I, skeletal, fast 2): Tnni2<tm1Sgao>/Tnni2<tm1Sgao> PMID:25340332
- Sfrp2 (secreted frizzled-related protein 2): Sfrp2<tm1.1Brle>/Sfrp2<tm1.1Brle> PMID:18446812
- Gja1 (gap junction protein, alpha 1): Gja1<tm1Kdr>/Gja1<tm1Kdr> PMID:11076975
- Zeb1 (zinc finger E-box binding homeobox 1): Zeb1<tm2Yhi>/Zeb1<tm2Yhi> PMID:9389660
- Hoxd13 (homeobox D13): Hoxd13<spdh>/Hoxd13<spdh> PMID:11543619; Hoxd13<spdh>/Hoxd13<tm1Ddu> PMID:11543619
- Kdm6b (KDM1 lysine (K)-specific demethylase 6B): Kdm6b<tm1.1Cdcn>/Kdm6b<tm1.1Cdcn> PMID:25587042
- Prickle1 (prickle planar cell polarity protein 1): Prickle1<tm1.2Asw>/Prickle1<tm1.2Asw> PMID:25190059
- Mmp14 (matrix metallopeptidase 14 (membrane-inserted)): Mmp14<tm1Ktry>/Mmp14<tm1Ktry> PMID:10737763
- Thra (thyroid hormone receptor alpha): Thra<tm2Jas>/Thra<tm2Jas> PMID:17327419; Thra<tm1Syc>/Thra<+> PMID:16051666; Thra<em1Ffla>/Thra<+> PMID:29205102; 3 more
- Src (src proto-oncogene, non-receptor tyrosine kinase): Src<tm1Sor>/Src<tm1Sor> PMID:1997203
- Ghr (growth hormone receptor): Ghr<tm1Arge>/Ghr<tm1Arge> PMID:11133160
- Fosl2 (fos-like antigen 2): Fosl2<tm1Wag>/Fosl2<tm1Wag> PMID:15509771
- Npr3 (natriuretic peptide receptor 3): Npr3<stri>/Npr3<stri> PMID:10468599; Npr3<kylb>/Npr3<kylb> PMID:27959934
- Csgalnact1 (chondroitin sulfate N-acetylgalactosaminyltransferase 1): Csgalnact1<tm1.1Migar>/Csgalnact1<tm1.1Migar> PMID:30459452
- Ccn2 (cellular communication network factor 2): Ccn2<tm1Kml>/Ccn2<tm1Kml> PMID:12736220
- Cant1 (calcium activated nucleotidase 1): Cant1<tm1.2Aros>/Cant1<tm1.2Aros> PMID:30439444
- Cdkn1c (cyclin dependent kinase inhibitor 1C): Cdkn1c<tm1Bbd>/Cdkn1c<tm1Bbd> PMID:9136926
- Flnb (filamin, beta): Flnb<tm1Vshn>/Flnb<tm1Vshn> PMID:17510210
- Clec11a (C-type lectin domain family 11, member a): Clec11a<em1Sjm>/Clec11a<em1Sjm> PMID:27976999
- Twsg1 (twisted gastrulation BMP signaling modulator 1): Twsg1<tm1Nosa>/Twsg1<tm1Nosa> PMID:12665593
- Ror2 (receptor tyrosine kinase-like orphan receptor 2): Ror2<tm1Gdy>/Ror2<tm1Gdy> PMID:10700181; Ror2<tm1Anec>/Ror2<tm1Anec> PMID:18353862
- Asap1 (ArfGAP with SH3 domain, ankyrin repeat and PH domain1): Asap1<Gt(RRS873)Byg>/Asap1<Gt(RRS873)Byg> PMID:31246957
